Disease: hypoglycemia
Species: Xenopus tropicalis
Database: Alliance of Genome Resources disease annotations
Description: A glucose metabolism disease that is characterized by abnormally low levels of blood glucose.
Identifier: DOID:9993
Synonyms: Fasting Hypoglycemia; hypoglycaemia; Postabsorptive Hypoglycemia; Postprandial Hypoglycemia; Reactive Hypoglycemia
Parent terms: is a endocrine pancreas disease; is a glucose metabolism disease
Child terms with annotated genes: carnitine palmitoyltransferase I deficiency (1); hypoinsulinemic hypoglycemia with hemihypertrophy (1); hyperinsulinemic hypoglycemia (12)
Evidence codes: IEA electronic annotation

Associated genes (19):
- agtr2 (angiotensin II receptor type 2): implicated via orthology, IEA based on AGTR2 (Hsa)
- akt2 (v-akt murine thymoma viral oncogene homolog 2): implicated via orthology, IEA based on AKT2 (Hsa)
- cdk7 (cyclin-dependent kinase 7): implicated via orthology, IEA based on KIN28 (Sce)
- crh (corticotropin releasing hormone): implicated via orthology, IEA based on Crh (Rno)
- crh.2 (corticotropin releasing hormone gene 2): implicated via orthology, IEA based on Crh (Rno)
- ctns (cystinosin, lysosomal cystine transporter): implicated via orthology, IEA based on ERS1 (Sce)
- epo (erythropoietin): marker via orthology, IEA based on EPO (Hsa)
- gck (glucokinase (hexokinase 4)): implicated via orthology, IEA based on GCK (Hsa)
- glud1 (glutamate dehydrogenase 1): implicated via orthology, IEA based on GLUD1 (Hsa)
- grin2b (glutamate receptor, ionotropic, N-methyl D-aspartate 2B): marker via orthology, IEA based on Grin2b (Rno)
- hnf4a (hepatocyte nuclear factor 4 alpha): implicated via orthology, IEA based on HNF4A (Hsa)
- LOC100497196 (prolactin): marker via orthology, IEA based on PRL (Hsa)
- LOC100498019 (prolactin): marker via orthology, IEA based on PRL (Hsa)
- pnmt (phenylethanolamine N-methyltransferase): marker via orthology, IEA based on Pnmt (Rno)
- ppp1r3a (protein phosphatase 1 regulatory subunit 3A): implicated via orthology, IEA based on PPP1R3A (Hsa)
- prl (prolactin, gene 1): marker via orthology, IEA based on PRL (Hsa)
- prl.2 (prolactin, gene 2): marker via orthology, IEA based on PRL (Hsa)
- th (tyrosine hydroxylase): marker via orthology, IEA based on Th (Rno)
- ucp3 (uncoupling protein 3 (mitochondrial, proton carrier)): implicated via orthology, IEA based on UCP3 (Hsa)

Further genes annotated to more specific terms (10):
- cpt1a (carnitine palmitoyltransferase 1A)
- hadh (hydroxyacyl-CoA dehydrogenase)
- hk1 (hexokinase 1)
- hk3 (hexokinase 3)
- hkdc1 (hexokinase domain containing 1)
- hkdc1l (hexokinase domain containing 1 like)
- insr (insulin receptor)
- kcnj11 (potassium inwardly rectifying channel subfamily J member 11)
- slc16a1 (solute carrier family 16 member 1)
- slc25a36 (solute carrier family 25 (pyrimidine nucleotide carrier), member 36)
